Gene set: GOBP_RESPONSE_TO_CADMIUM_ION
Species: Homo sapiens
Database: MSigDB 2026.2.Hs, GO biological process
Description: response to cadmium ion
Exact source: GO:0046686

Members (39):
- ABCB6 (ATP binding cassette subfamily B member 6 (LAN blood group))
- ALAD (aminolevulinate dehydratase)
- CAT (catalase)
- CDK1 (cyclin dependent kinase 1)
- CPA1 (carboxypeptidase A1)
- CYBB (cytochrome b-245 beta chain)
- DAXX (death domain associated protein)
- GCLC (glutamate-cysteine ligase catalytic subunit)
- GOT1 (glutamic-oxaloacetic transaminase 1)
- GPI (glucose-6-phosphate isomerase)
- HAAO (3-hydroxyanthranilate 3,4-dioxygenase)
- HSF1 (heat shock transcription factor 1)
- KIT (KIT proto-oncogene, receptor tyrosine kinase)
- MT1A (metallothionein 1A)
- MT1B (metallothionein 1B)
- MT1DP (metallothionein 1D, pseudogene)
- MT1E (metallothionein 1E)
- MT1F (metallothionein 1F)
- MT1G (metallothionein 1G)
- MT1H (metallothionein 1H)
- MT1HL1 (metallothionein 1H like 1)
- MT1M (metallothionein 1M)
- MT1X (metallothionein 1X)
- MT2A (metallothionein 2A)
- MT3 (metallothionein 3)
- MT4 (metallothionein 4)
- NPC1 (NPC intracellular cholesterol transporter 1)
- PCNA (proliferating cell nuclear antigen)
- PPP5C (protein phosphatase 5 catalytic subunit)
- PRNP (prion protein (Kanno blood group))
- PTH (parathyroid hormone)
- SLC11A1 (solute carrier family 11 member 1)
- SLC30A1 (solute carrier family 30 member 1)
- SLC34A1 (solute carrier family 34 member 1)
- SLC39A8 (solute carrier family 39 member 8)
- SOD1 (superoxide dismutase 1)
- SOD2 (superoxide dismutase 2)
- SUMO1 (small ubiquitin like modifier 1)
- TERT (telomerase reverse transcriptase)
